iModulon: CpxR
Species: Escherichia coli K-12
Database: iModulonDB, PRECISE 278
Regulator: CpxR
Function: Various stress responses
Category: Stress Response
Method: independent component analysis of RNA-seq profiles; genes with weights of opposite sign move in opposite directions

Genes (17):
- cpxP (periplasmic protein CpxP): weight +0.289
- dgcZ (diguanylate cyclase DgcZ): weight +0.202
- ldtC (L,D-transpeptidase LdtC): weight +0.184
- yebE (DUF533 domain-containing inner membrane protein YebE): weight +0.162
- yobB (putative carbon-nitrogen hydrolase family protein YobB): weight +0.129
- yagU (DUF1440 domain-containing inner membrane protein YagU): weight -0.118
- yccA (modulator of FtsH protease): weight +0.102
- raiA (ribosome-associated inhibitor A): weight +0.098
- yjfN (protease activator YjfN): weight +0.097
- tomB (Hha toxicity modulator TomB): weight +0.096
- ftnB (putative ferritin-like protein): weight +0.096
- alx (Mn(2(+)) exporter Alx): weight +0.092
- htpX (protease HtpX): weight +0.088
- yliI (aldose sugar dehydrogenase YliI): weight +0.087
- asr (periplasmic chaperone Asr): weight -0.081
- hha (hemolysin expression-modulating protein Hha): weight +0.078
- mdtJ (multidrug/spermidine efflux pump membrane subunit MdtJ): weight +0.078
